autosomal recessive distal renal tubular acidosis 3 with or without sensorineural hearing loss
Rattus norvegicus, Alliance of Genome Resources disease annotations

A renal tubular transport disease characterized by the failure of the kidney to produce an appropriately acid urine in the presence of systemic metabolic acidosis or after acid loading, due to failure of hydrogen ion secretion or bicarbonate reabsorption in the distal nephron that has material basis in homozygous mutation in the ATP6N1B gene on chromosome 7q34.

Identifier: DOID:0061166
Synonyms: distal renal tubular acidosis 3, autosomal recessive; DRTA3; RENAL TUBULAR ACIDOSIS, DISTAL, 3, WITH OR WITHOUT SENSORINEURAL HEARING LOSS; RTADR
Parent terms: is a autosomal recessive disease; is a sensorineural hearing loss; is a Distal Renal Tubular Acidosis
Evidence codes: IEA electronic annotation

Associated genes (1):
- Atp6v0a4 (ATPase H+ transporting V0 subunit a4): implicated via orthology, IEA based on ATP6V0A4 (Hsa)
